Human immunodeficiency virus type 1 lw12.3 isolate: curated Gene Ontology annotations
Source: UniProt-GOA
Evidence codes: ISS sequence or structural similarity

host cell plasma membrane (cellular component, GO:0020002)
- env (Envelope glycoprotein gp160): located in, ISS
- gag (Gag polyprotein): located in, ISS

virion membrane (cellular component, GO:0055036)
- gag: located in, ISS

ATPase binding (molecular function, GO:0051117)
- nef (Protein Nef): enables, ISS

CD4 receptor binding (molecular function, GO:0042609)
- nef: enables, ISS

MHC class I protein binding (molecular function, GO:0042288)
- nef: enables, ISS

protein kinase binding (molecular function, GO:0019901)
- nef: enables, ISS

signaling receptor binding (molecular function, GO:0005102)
- nef: enables, ISS

thioesterase binding (molecular function, GO:0031996)
- nef: enables, ISS

clathrin-dependent endocytosis of virus by host cell (biological process, GO:0075512)
- env: involved in, ISS

fusion of virus membrane with host plasma membrane (biological process, GO:0019064)
- env: involved in, ISS

negative regulation of glycoprotein biosynthetic process (biological process, GO:0010561)
- nef: involved in, ISS

regulation of calcium-mediated signaling (biological process, GO:0050848)
- nef: involved in, ISS

symbiont-mediated suppression of host antigen processing and presentation of peptide antigen via MHC class I (biological process, GO:0046776)
- nef: involved in, ISS

symbiont-mediated suppression of host apoptosis (biological process, GO:0033668)
- nef: involved in, ISS

symbiont-mediated suppression of host innate immune response (biological process, GO:0052170)
- nef: involved in, ISS

viral life cycle (biological process, GO:0019058)
- nef: involved in, ISS

viral protein processing (biological process, GO:0019082)
- env: involved in, ISS

virion attachment to host cell (biological process, GO:0019062)
- env: involved in, ISS
